Factor: STAT5B (signal transducer and activator of transcription 5B) (part 3 of 8)
Species: Homo sapiens
Database: GTRD 20.06
Method: at least one ChIP-seq meta-cluster of the factor in the promoter, -1000 to +100 bp from the transcription start site

Bound genes, continued:
ENSG00000187172, ENSG00000187536, ENSG00000188002, ENSG00000188185, ENSG00000188223, ENSG00000188365, ENSG00000188459, ENSG00000188850, ENSG00000196096, ENSG00000196295, ENSG00000196605, ENSG00000196741, ENSG00000196826, ENSG00000196951, ENSG00000197099, ENSG00000197182, ENSG00000197536, ENSG00000197582, ENSG00000197912, ENSG00000197943, ENSG00000198106, ENSG00000198211, ENSG00000198526, ENSG00000198948, ENSG00000199906,
ENSG00000200084, ENSG00000200488, ENSG00000200783, ENSG00000200814, ENSG00000200895, ENSG00000201078, ENSG00000201428, ENSG00000201581, ENSG00000201912, ENSG00000202249, ENSG00000202260, ENSG00000202360, ENSG00000203321, ENSG00000203395, ENSG00000203435, ENSG00000203441, ENSG00000203497, ENSG00000203498, ENSG00000203531, ENSG00000203546, ENSG00000203706, ENSG00000203709, ENSG00000203761, ENSG00000203804, ENSG00000204060,
ENSG00000204188, ENSG00000204352, ENSG00000204685, ENSG00000204709, ENSG00000204791, ENSG00000204860, ENSG00000205018, ENSG00000205105, ENSG00000205361, ENSG00000205464, ENSG00000205488, ENSG00000205534, ENSG00000205622, ENSG00000205716, ENSG00000205794, ENSG00000205822, ENSG00000206120, ENSG00000206145, ENSG00000206417, ENSG00000206828, ENSG00000211674, ENSG00000212127, ENSG00000212528, ENSG00000212978, ENSG00000213003,
ENSG00000213026, ENSG00000213063, ENSG00000213069, ENSG00000213108, ENSG00000213120, ENSG00000213122, ENSG00000213160, ENSG00000213205, ENSG00000213228, ENSG00000213262, ENSG00000213443, ENSG00000213453, ENSG00000213560, ENSG00000213601, ENSG00000213673, ENSG00000213740, ENSG00000213763, ENSG00000213830, ENSG00000213839, ENSG00000213872, ENSG00000213885, ENSG00000213888, ENSG00000213904, ENSG00000213925, ENSG00000213962,
ENSG00000213981, ENSG00000213985, ENSG00000213987, ENSG00000214009, ENSG00000214077, ENSG00000214106, ENSG00000214141, ENSG00000214145, ENSG00000214161, ENSG00000214189, ENSG00000214297, ENSG00000214301, ENSG00000214347, ENSG00000214439, ENSG00000214465, ENSG00000214546, ENSG00000214552, ENSG00000214559, ENSG00000214593, ENSG00000214759, ENSG00000214772, ENSG00000214796, ENSG00000214823, ENSG00000214826, ENSG00000214869,
ENSG00000214890, ENSG00000214900, ENSG00000214975, ENSG00000214999, ENSG00000215067, ENSG00000215124, ENSG00000215154, ENSG00000215198, ENSG00000215296, ENSG00000215367, ENSG00000215381, ENSG00000215388, ENSG00000215440, ENSG00000215447, ENSG00000215452, ENSG00000215464, ENSG00000215483, ENSG00000215512, ENSG00000215589, ENSG00000215785, ENSG00000215790, ENSG00000215811, ENSG00000215838, ENSG00000215878, ENSG00000215881,
ENSG00000216307, ENSG00000216331, ENSG00000216519, ENSG00000216621, ENSG00000216775, ENSG00000216802, ENSG00000217268, ENSG00000217372, ENSG00000217495, ENSG00000217527, ENSG00000217539, ENSG00000217631, ENSG00000217801, ENSG00000217825, ENSG00000217862, ENSG00000218018, ENSG00000218073, ENSG00000218175, ENSG00000218180, ENSG00000218187, ENSG00000218226, ENSG00000218283, ENSG00000218313, ENSG00000218428, ENSG00000218502,
ENSG00000218617, ENSG00000218749, ENSG00000219163, ENSG00000219487, ENSG00000219529, ENSG00000219682, ENSG00000219747, ENSG00000219992, ENSG00000220154, ENSG00000220256, ENSG00000220343, ENSG00000220412, ENSG00000220540, ENSG00000220585, ENSG00000220660, ENSG00000220804, ENSG00000221514, ENSG00000221753, ENSG00000221930, ENSG00000221990, ENSG00000222438, ENSG00000223282, ENSG00000223401, ENSG00000223403, ENSG00000223436,
ENSG00000223458, ENSG00000223473, ENSG00000223475, ENSG00000223478, ENSG00000223508, ENSG00000223546, ENSG00000223605, ENSG00000223617, ENSG00000223624, ENSG00000223635, ENSG00000223653, ENSG00000223723, ENSG00000223725, ENSG00000223734, ENSG00000223745, ENSG00000223749, ENSG00000223768, ENSG00000223791, ENSG00000223797, ENSG00000223799, ENSG00000223880, ENSG00000223899, ENSG00000223935, ENSG00000223962, ENSG00000223968,
ENSG00000224032, ENSG00000224043, ENSG00000224063, ENSG00000224071, ENSG00000224078, ENSG00000224080, ENSG00000224086, ENSG00000224093, ENSG00000224149, ENSG00000224157, ENSG00000224237, ENSG00000224289, ENSG00000224311, ENSG00000224318, ENSG00000224321, ENSG00000224358, ENSG00000224400, ENSG00000224418, ENSG00000224441, ENSG00000224442, ENSG00000224447, ENSG00000224448, ENSG00000224467, ENSG00000224486, ENSG00000224505,
ENSG00000224510, ENSG00000224543, ENSG00000224555, ENSG00000224579, ENSG00000224589, ENSG00000224602, ENSG00000224614, ENSG00000224616, ENSG00000224647, ENSG00000224670, ENSG00000224672, ENSG00000224680, ENSG00000224713, ENSG00000224719, ENSG00000224727, ENSG00000224758, ENSG00000224761, ENSG00000224769, ENSG00000224786, ENSG00000224795, ENSG00000224806, ENSG00000224829, ENSG00000224854, ENSG00000224896, ENSG00000224897,
ENSG00000224916, ENSG00000224927, ENSG00000224984, ENSG00000224987, ENSG00000224988, ENSG00000225022, ENSG00000225039, ENSG00000225069, ENSG00000225126, ENSG00000225138, ENSG00000225173, ENSG00000225193, ENSG00000225205, ENSG00000225264, ENSG00000225275, ENSG00000225347, ENSG00000225398, ENSG00000225407, ENSG00000225446, ENSG00000225506, ENSG00000225511, ENSG00000225513, ENSG00000225521, ENSG00000225558, ENSG00000225632,
ENSG00000225650, ENSG00000225720, ENSG00000225727, ENSG00000225760, ENSG00000225774, ENSG00000225806, ENSG00000225808, ENSG00000225850, ENSG00000225864, ENSG00000225880, ENSG00000225885, ENSG00000225914, ENSG00000225931, ENSG00000225938, ENSG00000225964, ENSG00000225969, ENSG00000225975, ENSG00000225978, ENSG00000225979, ENSG00000225981, ENSG00000226025, ENSG00000226041, ENSG00000226200, ENSG00000226212, ENSG00000226239,
ENSG00000226247, ENSG00000226314, ENSG00000226355, ENSG00000226419, ENSG00000226435, ENSG00000226440, ENSG00000226441, ENSG00000226445, ENSG00000226461, ENSG00000226472, ENSG00000226510, ENSG00000226532, ENSG00000226549, ENSG00000226558, ENSG00000226595, ENSG00000226644, ENSG00000226652, ENSG00000226659, ENSG00000226703, ENSG00000226723, ENSG00000226747, ENSG00000226767, ENSG00000226803, ENSG00000226818, ENSG00000226853,
ENSG00000226856, ENSG00000226864, ENSG00000226881, ENSG00000226886, ENSG00000226912, ENSG00000226944, ENSG00000226949, ENSG00000226954, ENSG00000227011, ENSG00000227028, ENSG00000227036, ENSG00000227110, ENSG00000227154, ENSG00000227175, ENSG00000227179, ENSG00000227195, ENSG00000227262, ENSG00000227313, ENSG00000227398, ENSG00000227406, ENSG00000227440, ENSG00000227492, ENSG00000227508, ENSG00000227540, ENSG00000227543,
ENSG00000227573, ENSG00000227615, ENSG00000227671, ENSG00000227718, ENSG00000227725, ENSG00000227742, ENSG00000227775, ENSG00000227776, ENSG00000227799, ENSG00000227803, ENSG00000227857, ENSG00000227873, ENSG00000227905, ENSG00000227907, ENSG00000227910, ENSG00000227925, ENSG00000227938, ENSG00000227945, ENSG00000227946, ENSG00000227953, ENSG00000227959, ENSG00000227986, ENSG00000228007, ENSG00000228015, ENSG00000228037,
ENSG00000228043, ENSG00000228065, ENSG00000228118, ENSG00000228144, ENSG00000228146, ENSG00000228158, ENSG00000228159, ENSG00000228167, ENSG00000228175, ENSG00000228201, ENSG00000228231, ENSG00000228236, ENSG00000228242, ENSG00000228247, ENSG00000228265, ENSG00000228274, ENSG00000228285, ENSG00000228288, ENSG00000228291, ENSG00000228293, ENSG00000228322, ENSG00000228323, ENSG00000228327, ENSG00000228330, ENSG00000228335,
ENSG00000228350, ENSG00000228352, ENSG00000228393, ENSG00000228404, ENSG00000228432, ENSG00000228438, ENSG00000228485, ENSG00000228506, ENSG00000228512, ENSG00000228530, ENSG00000228601, ENSG00000228624, ENSG00000228665, ENSG00000228695, ENSG00000228702, ENSG00000228703, ENSG00000228709, ENSG00000228721, ENSG00000228737, ENSG00000228770, ENSG00000228780, ENSG00000228782, ENSG00000228791, ENSG00000228801, ENSG00000228816,
ENSG00000228827, ENSG00000228837, ENSG00000228839, ENSG00000228917, ENSG00000228956, ENSG00000228957, ENSG00000228976, ENSG00000228999, ENSG00000229017, ENSG00000229036, ENSG00000229048, ENSG00000229068, ENSG00000229097, ENSG00000229120, ENSG00000229155, ENSG00000229167, ENSG00000229212, ENSG00000229228, ENSG00000229241, ENSG00000229251, ENSG00000229259, ENSG00000229288, ENSG00000229291, ENSG00000229325, ENSG00000229334,
ENSG00000229338, ENSG00000229365, ENSG00000229384, ENSG00000229388, ENSG00000229390, ENSG00000229401, ENSG00000229409, ENSG00000229421, ENSG00000229431, ENSG00000229436, ENSG00000229486, ENSG00000229487, ENSG00000229498, ENSG00000229539, ENSG00000229559, ENSG00000229582, ENSG00000229590, ENSG00000229596, ENSG00000229666, ENSG00000229715, ENSG00000229744, ENSG00000229745, ENSG00000229766, ENSG00000229805, ENSG00000229857,
ENSG00000229862, ENSG00000229922, ENSG00000229931, ENSG00000229944, ENSG00000229947, ENSG00000229989, ENSG00000230021, ENSG00000230068, ENSG00000230084, ENSG00000230091, ENSG00000230098, ENSG00000230101, ENSG00000230122, ENSG00000230124, ENSG00000230137, ENSG00000230138, ENSG00000230140, ENSG00000230155, ENSG00000230157, ENSG00000230165, ENSG00000230185, ENSG00000230192, ENSG00000230212, ENSG00000230244, ENSG00000230284,
ENSG00000230310, ENSG00000230322, ENSG00000230337, ENSG00000230415, ENSG00000230428, ENSG00000230438, ENSG00000230457, ENSG00000230459, ENSG00000230515, ENSG00000230521, ENSG00000230526, ENSG00000230530, ENSG00000230533, ENSG00000230555, ENSG00000230604, ENSG00000230612, ENSG00000230617, ENSG00000230641, ENSG00000230658, ENSG00000230668, ENSG00000230695, ENSG00000230710, ENSG00000230731, ENSG00000230832, ENSG00000230866,
ENSG00000230899, ENSG00000230910, ENSG00000230946, ENSG00000230953, ENSG00000230955, ENSG00000231017, ENSG00000231018, ENSG00000231031, ENSG00000231079, ENSG00000231099, ENSG00000231124, ENSG00000231136, ENSG00000231137, ENSG00000231154, ENSG00000231160, ENSG00000231188, ENSG00000231294, ENSG00000231296, ENSG00000231300, ENSG00000231304, ENSG00000231328, ENSG00000231441, ENSG00000231467, ENSG00000231471, ENSG00000231510,
ENSG00000231544, ENSG00000231547, ENSG00000231550, ENSG00000231566, ENSG00000231584, ENSG00000231585, ENSG00000231593, ENSG00000231646, ENSG00000231655, ENSG00000231668, ENSG00000231684, ENSG00000231700, ENSG00000231703, ENSG00000231707, ENSG00000231711, ENSG00000231712, ENSG00000231744, ENSG00000231758, ENSG00000231770, ENSG00000231793, ENSG00000231799, ENSG00000231808, ENSG00000231809, ENSG00000231827, ENSG00000231840,
ENSG00000231856, ENSG00000231881, ENSG00000231909, ENSG00000231920, ENSG00000231961, ENSG00000231991, ENSG00000232022, ENSG00000232046, ENSG00000232065, ENSG00000232098, ENSG00000232104, ENSG00000232162, ENSG00000232173, ENSG00000232200, ENSG00000232202, ENSG00000232208, ENSG00000232259, ENSG00000232265, ENSG00000232281, ENSG00000232298, ENSG00000232352, ENSG00000232354, ENSG00000232375, ENSG00000232380, ENSG00000232412,
ENSG00000232480, ENSG00000232487, ENSG00000232504, ENSG00000232508, ENSG00000232546, ENSG00000232559, ENSG00000232594, ENSG00000232605, ENSG00000232675, ENSG00000232725, ENSG00000232739, ENSG00000232743, ENSG00000232756, ENSG00000232794, ENSG00000232815, ENSG00000232879, ENSG00000232909, ENSG00000232912, ENSG00000232947, ENSG00000232979, ENSG00000232994, ENSG00000233008, ENSG00000233010, ENSG00000233021, ENSG00000233044,
ENSG00000233058, ENSG00000233081, ENSG00000233098, ENSG00000233108, ENSG00000233117, ENSG00000233133, ENSG00000233170, ENSG00000233203, ENSG00000233246, ENSG00000233259, ENSG00000233268, ENSG00000233299, ENSG00000233396, ENSG00000233438, ENSG00000233447, ENSG00000233456, ENSG00000233482, ENSG00000233483, ENSG00000233487, ENSG00000233509, ENSG00000233529, ENSG00000233547, ENSG00000233583, ENSG00000233626, ENSG00000233639,
ENSG00000233644, ENSG00000233656, ENSG00000233672, ENSG00000233673, ENSG00000233684, ENSG00000233720, ENSG00000233730, ENSG00000233733, ENSG00000233747, ENSG00000233797, ENSG00000233805, ENSG00000233806, ENSG00000233825, ENSG00000233836, ENSG00000233840, ENSG00000233850, ENSG00000233860, ENSG00000233871, ENSG00000233877, ENSG00000233885, ENSG00000233902, ENSG00000233937, ENSG00000233971, ENSG00000233975, ENSG00000234036,
ENSG00000234043, ENSG00000234062, ENSG00000234076, ENSG00000234107, ENSG00000234142, ENSG00000234170, ENSG00000234174, ENSG00000234177, ENSG00000234233, ENSG00000234261, ENSG00000234279, ENSG00000234287, ENSG00000234332, ENSG00000234336, ENSG00000234350, ENSG00000234353, ENSG00000234457, ENSG00000234466, ENSG00000234477, ENSG00000234494, ENSG00000234509, ENSG00000234535, ENSG00000234551, ENSG00000234568, ENSG00000234604,
ENSG00000234618, ENSG00000234636, ENSG00000234658, ENSG00000234663, ENSG00000234678, ENSG00000234680, ENSG00000234685, ENSG00000234688, ENSG00000234695, ENSG00000234699, ENSG00000234709, ENSG00000234772, ENSG00000234775, ENSG00000234816, ENSG00000234821, ENSG00000234844, ENSG00000234872, ENSG00000234894, ENSG00000234946, ENSG00000234961, ENSG00000234983, ENSG00000235010, ENSG00000235013, ENSG00000235042, ENSG00000235058,
ENSG00000235072, ENSG00000235084, ENSG00000235101, ENSG00000235151, ENSG00000235159, ENSG00000235189, ENSG00000235196, ENSG00000235214, ENSG00000235243, ENSG00000235253, ENSG00000235280, ENSG00000235286, ENSG00000235297, ENSG00000235298, ENSG00000235316, ENSG00000235333, ENSG00000235354, ENSG00000235408, ENSG00000235454, ENSG00000235501, ENSG00000235513, ENSG00000235518, ENSG00000235522, ENSG00000235532, ENSG00000235609,
ENSG00000235672, ENSG00000235674, ENSG00000235729, ENSG00000235748, ENSG00000235763, ENSG00000235785, ENSG00000235790, ENSG00000235804, ENSG00000235847, ENSG00000235879, ENSG00000235910, ENSG00000235911, ENSG00000235924, ENSG00000235944, ENSG00000235957, ENSG00000235988, ENSG00000236017, ENSG00000236021, ENSG00000236030, ENSG00000236073, ENSG00000236094, ENSG00000236107, ENSG00000236153, ENSG00000236200, ENSG00000236252,
ENSG00000236258, ENSG00000236269, ENSG00000236274, ENSG00000236318, ENSG00000236333, ENSG00000236352, ENSG00000236365, ENSG00000236394, ENSG00000236514, ENSG00000236519, ENSG00000236550, ENSG00000236580, ENSG00000236591, ENSG00000236616, ENSG00000236617, ENSG00000236677, ENSG00000236703, ENSG00000236777, ENSG00000236790, ENSG00000236847, ENSG00000236861, ENSG00000236869, ENSG00000236894, ENSG00000236908, ENSG00000236939,
ENSG00000237004, ENSG00000237021, ENSG00000237027, ENSG00000237042, ENSG00000237054, ENSG00000237073, ENSG00000237092, ENSG00000237118, ENSG00000237121, ENSG00000237126, ENSG00000237154, ENSG00000237194, ENSG00000237268, ENSG00000237276, ENSG00000237298, ENSG00000237301, ENSG00000237352, ENSG00000237380, ENSG00000237415, ENSG00000237436, ENSG00000237438, ENSG00000237439, ENSG00000237499, ENSG00000237590, ENSG00000237609,
ENSG00000237631, ENSG00000237639, ENSG00000237661, ENSG00000237668, ENSG00000237672, ENSG00000237729, ENSG00000237749, ENSG00000237753, ENSG00000237786, ENSG00000237797, ENSG00000237828, ENSG00000237848, ENSG00000237849, ENSG00000237854, ENSG00000237877, ENSG00000237879, ENSG00000237938, ENSG00000237945, ENSG00000237953, ENSG00000237955, ENSG00000237980, ENSG00000237990, ENSG00000238018, ENSG00000238038, ENSG00000238045,
ENSG00000238048, ENSG00000238058, ENSG00000238063, ENSG00000238085, ENSG00000238123, ENSG00000238153, ENSG00000238166, ENSG00000238225, ENSG00000238231, ENSG00000238287, ENSG00000238290, ENSG00000238344, ENSG00000238755, ENSG00000239280, ENSG00000239443, ENSG00000239445, ENSG00000239523, ENSG00000239569, ENSG00000239622, ENSG00000239881, ENSG00000239899, ENSG00000239911, ENSG00000239944, ENSG00000239969, ENSG00000239985,
ENSG00000240027, ENSG00000240050, ENSG00000240063, ENSG00000240121, ENSG00000240163, ENSG00000240216, ENSG00000240350, ENSG00000240429, ENSG00000240458, ENSG00000240535, ENSG00000240568, ENSG00000240579, ENSG00000240751, ENSG00000240790, ENSG00000240793, ENSG00000240875, ENSG00000241035, ENSG00000241103, ENSG00000241397, ENSG00000241456, ENSG00000241473, ENSG00000241641, ENSG00000241656, ENSG00000241907, ENSG00000241990,
ENSG00000242073, ENSG00000242154, ENSG00000242242, ENSG00000242267, ENSG00000242324, ENSG00000242337, ENSG00000242365, ENSG00000242387, ENSG00000242444, ENSG00000242598, ENSG00000242687, ENSG00000242759, ENSG00000242770, ENSG00000242849, ENSG00000243024, ENSG00000243349, ENSG00000243385, ENSG00000243423, ENSG00000243440, ENSG00000243479, ENSG00000243491, ENSG00000243495, ENSG00000243501, ENSG00000243518, ENSG00000243568,
ENSG00000243583, ENSG00000243621, ENSG00000243659, ENSG00000243766, ENSG00000243853, ENSG00000243925, ENSG00000244036, ENSG00000244144, ENSG00000244153, ENSG00000244213, ENSG00000244259, ENSG00000244265, ENSG00000244300, ENSG00000244346, ENSG00000244490, ENSG00000244510, ENSG00000244513, ENSG00000244560, ENSG00000244573, ENSG00000244627, ENSG00000244649, ENSG00000244668, ENSG00000244720, ENSG00000244879, ENSG00000245059,
ENSG00000245261, ENSG00000245281, ENSG00000245322, ENSG00000245330, ENSG00000245468, ENSG00000245526, ENSG00000245552, ENSG00000245694, ENSG00000245750, ENSG00000245768, ENSG00000245904, ENSG00000245910, ENSG00000245958, ENSG00000245970, ENSG00000246095, ENSG00000246250, ENSG00000246263, ENSG00000246323, ENSG00000246334, ENSG00000246560, ENSG00000246596, ENSG00000246627, ENSG00000246877, ENSG00000246889, ENSG00000246898,
ENSG00000246982, ENSG00000247199, ENSG00000247317, ENSG00000247324, ENSG00000247381, ENSG00000247735, ENSG00000247853, ENSG00000248092, ENSG00000248101, ENSG00000248121, ENSG00000248155, ENSG00000248161, ENSG00000248275, ENSG00000248281, ENSG00000248409, ENSG00000248415, ENSG00000248458, ENSG00000248461, ENSG00000248475, ENSG00000248503, ENSG00000248546, ENSG00000248587, ENSG00000248626, ENSG00000248660, ENSG00000248693,
ENSG00000248727, ENSG00000248751, ENSG00000248867, ENSG00000248884, ENSG00000248925, ENSG00000248969, ENSG00000248993, ENSG00000249055, ENSG00000249084, ENSG00000249085, ENSG00000249096, ENSG00000249116, ENSG00000249129, ENSG00000249141, ENSG00000249149, ENSG00000249203, ENSG00000249209, ENSG00000249216, ENSG00000249240, ENSG00000249249, ENSG00000249257, ENSG00000249270, ENSG00000249271, ENSG00000249307, ENSG00000249319,
ENSG00000249332, ENSG00000249410, ENSG00000249425, ENSG00000249433, ENSG00000249494, ENSG00000249519, ENSG00000249520, ENSG00000249572, ENSG00000249599, ENSG00000249650, ENSG00000249669, ENSG00000249673, ENSG00000249679, ENSG00000249735, ENSG00000249741, ENSG00000249746, ENSG00000249755, ENSG00000249776, ENSG00000249786, ENSG00000249806, ENSG00000249829, ENSG00000249846, ENSG00000249881, ENSG00000249898, ENSG00000249943,
ENSG00000249950, ENSG00000249996, ENSG00000250016, ENSG00000250027, ENSG00000250038, ENSG00000250061, ENSG00000250068, ENSG00000250129, ENSG00000250159, ENSG00000250213, ENSG00000250222, ENSG00000250264, ENSG00000250271, ENSG00000250299, ENSG00000250300, ENSG00000250330, ENSG00000250339, ENSG00000250344, ENSG00000250409, ENSG00000250432, ENSG00000250474, ENSG00000250515, ENSG00000250517, ENSG00000250519, ENSG00000250562,
ENSG00000250568, ENSG00000250587, ENSG00000250600, ENSG00000250613, ENSG00000250622, ENSG00000250634, ENSG00000250640, ENSG00000250644, ENSG00000250651, ENSG00000250666, ENSG00000250727, ENSG00000250750, ENSG00000250753, ENSG00000250770, ENSG00000250828, ENSG00000250877, ENSG00000250900, ENSG00000250910, ENSG00000250914, ENSG00000250938, ENSG00000250984, ENSG00000251003, ENSG00000251015, ENSG00000251131, ENSG00000251148,
ENSG00000251151, ENSG00000251161, ENSG00000251250, ENSG00000251298, ENSG00000251301, ENSG00000251312, ENSG00000251317, ENSG00000251322, ENSG00000251357, ENSG00000251396, ENSG00000251405, ENSG00000251436, ENSG00000251438, ENSG00000251439, ENSG00000251445, ENSG00000251450, ENSG00000251508, ENSG00000251526, ENSG00000251535, ENSG00000251569, ENSG00000251623, ENSG00000252139, ENSG00000252190, ENSG00000252204, ENSG00000252211,
ENSG00000252410, ENSG00000252690, ENSG00000252850, ENSG00000253100, ENSG00000253114, ENSG00000253125, ENSG00000253133, ENSG00000253144, ENSG00000253172, ENSG00000253182, ENSG00000253186, ENSG00000253195, ENSG00000253198, ENSG00000253266, ENSG00000253273, ENSG00000253320, ENSG00000253341, ENSG00000253379, ENSG00000253390, ENSG00000253395, ENSG00000253396, ENSG00000253401, ENSG00000253445, ENSG00000253468, ENSG00000253477,
ENSG00000253480, ENSG00000253493, ENSG00000253496, ENSG00000253535, ENSG00000253549, ENSG00000253552, ENSG00000253553, ENSG00000253582, ENSG00000253590, ENSG00000253603, ENSG00000253618, ENSG00000253630, ENSG00000253633, ENSG00000253653, ENSG00000253654, ENSG00000253666, ENSG00000253669, ENSG00000253677, ENSG00000253695, ENSG00000253698, ENSG00000253720, ENSG00000253801, ENSG00000253813, ENSG00000253821, ENSG00000253852,
ENSG00000253884, ENSG00000253887, ENSG00000253912, ENSG00000253915, ENSG00000253917, ENSG00000253963, ENSG00000253971, ENSG00000253980, ENSG00000254010, ENSG00000254027, ENSG00000254061, ENSG00000254106, ENSG00000254131, ENSG00000254134, ENSG00000254140, ENSG00000254163, ENSG00000254173, ENSG00000254212, ENSG00000254233, ENSG00000254262, ENSG00000254268, ENSG00000254271, ENSG00000254272, ENSG00000254275, ENSG00000254279,
ENSG00000254286, ENSG00000254332, ENSG00000254333, ENSG00000254348, ENSG00000254427, ENSG00000254428, ENSG00000254454, ENSG00000254455, ENSG00000254483, ENSG00000254498, ENSG00000254502, ENSG00000254536, ENSG00000254554, ENSG00000254590, ENSG00000254591, ENSG00000254607, ENSG00000254610, ENSG00000254621, ENSG00000254635, ENSG00000254670, ENSG00000254678, ENSG00000254692, ENSG00000254699, ENSG00000254732, ENSG00000254749,
ENSG00000254762, ENSG00000254779, ENSG00000254789, ENSG00000254791, ENSG00000254819, ENSG00000254835, ENSG00000254842, ENSG00000254854, ENSG00000254860, ENSG00000254871, ENSG00000254887, ENSG00000254890, ENSG00000254893, ENSG00000254929, ENSG00000254941, ENSG00000254949, ENSG00000254957, ENSG00000254973, ENSG00000254979, ENSG00000254987, ENSG00000255001, ENSG00000255045, ENSG00000255054, ENSG00000255073, ENSG00000255085,
ENSG00000255104, ENSG00000255121, ENSG00000255136, ENSG00000255139, ENSG00000255141, ENSG00000255144, ENSG00000255145, ENSG00000255163, ENSG00000255166, ENSG00000255198, ENSG00000255234, ENSG00000255236, ENSG00000255239, ENSG00000255254, ENSG00000255267, ENSG00000255280, ENSG00000255292, ENSG00000255294, ENSG00000255299, ENSG00000255326, ENSG00000255330, ENSG00000255336, ENSG00000255339, ENSG00000255401, ENSG00000255432,
ENSG00000255439, ENSG00000255443, ENSG00000255444, ENSG00000255507, ENSG00000255508, ENSG00000255513, ENSG00000255517, ENSG00000255518, ENSG00000255563, ENSG00000255568, ENSG00000255575, ENSG00000255581, ENSG00000255585, ENSG00000255641, ENSG00000255663, ENSG00000255672, ENSG00000255703, ENSG00000255730, ENSG00000255776, ENSG00000255807, ENSG00000255819, ENSG00000255835, ENSG00000255864, ENSG00000255872, ENSG00000255921,
ENSG00000255949, ENSG00000255958, ENSG00000255966, ENSG00000255992, ENSG00000256007, ENSG00000256028, ENSG00000256030, ENSG00000256073, ENSG00000256077, ENSG00000256100, ENSG00000256128, ENSG00000256148, ENSG00000256164, ENSG00000256176, ENSG00000256196, ENSG00000256206, ENSG00000256237, ENSG00000256248, ENSG00000256287, ENSG00000256377, ENSG00000256407, ENSG00000256482, ENSG00000256499, ENSG00000256500, ENSG00000256514,
ENSG00000256566, ENSG00000256591, ENSG00000256594, ENSG00000256618, ENSG00000256632, ENSG00000256646, ENSG00000256667, ENSG00000256672, ENSG00000256681, ENSG00000256717, ENSG00000256742, ENSG00000256774, ENSG00000256825, ENSG00000256826, ENSG00000256861, ENSG00000256950, ENSG00000256966, ENSG00000257052, ENSG00000257065, ENSG00000257129, ENSG00000257135, ENSG00000257139, ENSG00000257146, ENSG00000257155, ENSG00000257221,
ENSG00000257252, ENSG00000257271, ENSG00000257275, ENSG00000257302, ENSG00000257303, ENSG00000257327, ENSG00000257341, ENSG00000257379, ENSG00000257384, ENSG00000257389, ENSG00000257390, ENSG00000257407, ENSG00000257433, ENSG00000257477, ENSG00000257488, ENSG00000257489, ENSG00000257539, ENSG00000257545, ENSG00000257622, ENSG00000257624, ENSG00000257658, ENSG00000257681, ENSG00000257718, ENSG00000257725, ENSG00000257800,
ENSG00000257808, ENSG00000257830, ENSG00000257839, ENSG00000257848, ENSG00000257896, ENSG00000257905, ENSG00000257921, ENSG00000257924, ENSG00000257935, ENSG00000257953, ENSG00000257998, ENSG00000258017, ENSG00000258026, ENSG00000258044, ENSG00000258082, ENSG00000258101, ENSG00000258104, ENSG00000258179, ENSG00000258186, ENSG00000258224, ENSG00000258230, ENSG00000258256, ENSG00000258271, ENSG00000258285, ENSG00000258311,
ENSG00000258325, ENSG00000258373, ENSG00000258376, ENSG00000258384, ENSG00000258404, ENSG00000258427, ENSG00000258440, ENSG00000258446, ENSG00000258457, ENSG00000258465, ENSG00000258469, ENSG00000258474, ENSG00000258476, ENSG00000258504, ENSG00000258509, ENSG00000258531, ENSG00000258538, ENSG00000258539, ENSG00000258560, ENSG00000258563, ENSG00000258566, ENSG00000258568, ENSG00000258569, ENSG00000258590, ENSG00000258591,
ENSG00000258623, ENSG00000258633, ENSG00000258636, ENSG00000258653, ENSG00000258655, ENSG00000258658, ENSG00000258665, ENSG00000258666, ENSG00000258674, ENSG00000258677, ENSG00000258690, ENSG00000258704, ENSG00000258728, ENSG00000258741, ENSG00000258748, ENSG00000258752, ENSG00000258765, ENSG00000258777, ENSG00000258778, ENSG00000258790, ENSG00000258813, ENSG00000258826, ENSG00000258881, ENSG00000258901, ENSG00000258924,
ENSG00000258941, ENSG00000258957, ENSG00000258964, ENSG00000258982, ENSG00000258989, ENSG00000258990, ENSG00000258999, ENSG00000259003, ENSG00000259031, ENSG00000259032, ENSG00000259053, ENSG00000259054, ENSG00000259059, ENSG00000259060, ENSG00000259066, ENSG00000259080, ENSG00000259088, ENSG00000259093, ENSG00000259096, ENSG00000259108, ENSG00000259115, ENSG00000259117, ENSG00000259121, ENSG00000259130, ENSG00000259132,
ENSG00000259137, ENSG00000259164, ENSG00000259171, ENSG00000259195, ENSG00000259196, ENSG00000259201, ENSG00000259205, ENSG00000259215, ENSG00000259242, ENSG00000259251, ENSG00000259273, ENSG00000259275, ENSG00000259288, ENSG00000259301, ENSG00000259316, ENSG00000259319, ENSG00000259340, ENSG00000259347, ENSG00000259349, ENSG00000259350, ENSG00000259354, ENSG00000259363, ENSG00000259370, ENSG00000259371, ENSG00000259375
